TG(15:0/18:4(6Z,9Z,12Z,15Z)/24:1(15Z))
Homo sapiens, Harmonizome dataset HMDB Metabolites of Enzymes

Link: http://www.hmdb.ca/metabolites/HMDB43669
Set type: metabolite
Association: protein-metabolite associations by manual literature curation
Measurement: association by literature curation

Genes (34):
- APOA1 (apolipoprotein A1)
- APOA4 (apolipoprotein A4)
- APOA5 (apolipoprotein A5)
- APOB (apolipoprotein B)
- APOC3 (apolipoprotein C3)
- APOE (apolipoprotein E)
- CD36 (CD36 molecule (CD36 blood group))
- CEL (carboxyl ester lipase)
- CES1 (carboxylesterase 1)
- CETP (cholesteryl ester transfer protein)
- CPT1A (carnitine palmitoyltransferase 1A)
- CPT1B (carnitine palmitoyltransferase 1B)
- CPT2 (carnitine palmitoyltransferase 2)
- DGAT1 (diacylglycerol O-acyltransferase 1)
- DGAT2 (diacylglycerol O-acyltransferase 2)
- LIPA (lipase A, lysosomal acid type)
- LIPC (lipase C, hepatic type)
- LIPE (lipase E, hormone sensitive type)
- LIPF (lipase F, gastric type)
- LIPG (lipase G, endothelial type)
- LPL (lipoprotein lipase)
- MGLL (monoglyceride lipase)
- MOGAT1 (monoacylglycerol O-acyltransferase 1)
- MOGAT2 (monoacylglycerol O-acyltransferase 2)
- MOGAT3 (monoacylglycerol O-acyltransferase 3)
- MTTP (microsomal triglyceride transfer protein)
- P4HB (prolyl 4-hydroxylase subunit beta)
- PLB1 (phospholipase B1)
- PNLIP (pancreatic lipase)
- PNLIPRP1 (pancreatic lipase related protein 1)
- PNLIPRP2 (pancreatic lipase related protein 2 (gene/pseudogene))
- PNPLA3 (patatin like domain 3, 1-acylglycerol-3-phosphate O-acyltransferase)
- PNPLA4 (patatin like domain 4, phospholipase and triacylglycerol lipase)
- SLC27A1 (solute carrier family 27 member 1)
